# mitochondrion-derived vesicle

Organism: Mus musculus
Source: Gene Ontology annotations
Aspect: cellular component
Evidence codes: IEA electronic annotation; ISO sequence orthology

A vesicle derived via budding from a mitochondrion. These vesicles often contain inner membrane and, much more rarely, cristae.

Genes annotated directly (4):
- Dnm1l (dynamin 1-like): colocalizes with, IEA; ISO
- Prkn (parkin RBR E3 ubiquitin protein ligase): colocalizes with, IEA; ISO
- Src (src proto-oncogene, non-receptor tyrosine kinase): located in, ISO
- Vps35 (VPS35 retromer complex component): located in, IEA; ISO

Identifier: GO:0099073
Synonyms: MDV
Parent terms: is a cytoplasmic vesicle
